# Withaferin A

Organism: Homo sapiens
Source: DSigDB
Evidence: kinase inhibitor profiling, MRC panel

Targets (2):
- AKT2 (AKT serine/threonine kinase 2): 10.0% of control activity at 10.00uM
- AURKB (aurora kinase B): 10.0% of control activity at 10.00uM
